microRNA set: sequence-specific DNA binding (GO:0043565) (part 2 of 2)
Species: Homo sapiens
Database: miEAA, GO Annotations indirect mature

microRNAs, continued:
hsa-miR-4644, hsa-miR-19b-3p, hsa-let-7c-3p, hsa-miR-5189-3p, hsa-miR-518e-5p, hsa-miR-885-3p, hsa-miR-4647, hsa-miR-518a-3p, hsa-miR-3689c, hsa-miR-5693, hsa-miR-891b, hsa-miR-6811-5p, hsa-miR-4669, hsa-miR-6795-5p, hsa-miR-6090, hsa-miR-573, hsa-miR-6132, hsa-miR-518c-3p, hsa-miR-4302, hsa-miR-4314, hsa-let-7a-2-3p, hsa-miR-3679-5p, hsa-miR-375-3p, hsa-miR-548am-5p, hsa-miR-1184,
hsa-miR-8085, hsa-miR-2681-3p, hsa-miR-1185-5p, hsa-miR-7-1-3p, hsa-miR-587, hsa-miR-216b-5p, hsa-miR-6890-5p, hsa-miR-4716-5p, hsa-miR-519a-5p, hsa-miR-4761-5p, hsa-miR-4283, hsa-miR-206, hsa-miR-7702, hsa-miR-15a-5p, hsa-miR-4659a-5p, hsa-miR-3144-3p, hsa-miR-329-5p, hsa-miR-372-3p, hsa-miR-519d-5p, hsa-miR-3912-3p, hsa-miR-589-3p, hsa-miR-4789-3p, hsa-miR-4537, hsa-miR-20b-3p, hsa-miR-625-5p,
hsa-miR-7153-3p, hsa-miR-6089, hsa-miR-6767-3p, hsa-miR-6500-3p, hsa-miR-508-3p, hsa-miR-6795-3p, hsa-miR-935, hsa-miR-4272, hsa-miR-520a-5p, hsa-miR-3692-3p, hsa-miR-6888-3p, hsa-miR-7159-3p, hsa-miR-210-3p, hsa-miR-3190-3p, hsa-miR-211-3p, hsa-miR-6880-3p, hsa-miR-630, hsa-miR-6878-5p, hsa-miR-4263, hsa-miR-603, hsa-miR-4645-3p, hsa-miR-574-5p, hsa-miR-548az-5p, hsa-miR-6763-5p, hsa-miR-4531,
hsa-miR-4320, hsa-miR-4484, hsa-miR-4758-3p, hsa-miR-6833-5p, hsa-miR-7156-5p, hsa-miR-942-5p, hsa-miR-203a-5p, hsa-miR-513a-5p, hsa-miR-499a-3p, hsa-miR-365b-3p, hsa-miR-4671-3p, hsa-miR-6771-3p, hsa-miR-3686, hsa-miR-154-3p, hsa-miR-6841-5p, hsa-miR-1293, hsa-miR-378i, hsa-miR-6134, hsa-miR-3183, hsa-miR-514b-3p, hsa-miR-4273, hsa-miR-455-3p, hsa-miR-6820-5p, hsa-miR-548x-3p, hsa-miR-6506-5p,
hsa-miR-1236-5p, hsa-miR-6739-3p, hsa-miR-1909-5p, hsa-miR-548t-3p, hsa-miR-4680-3p, hsa-miR-3613-3p, hsa-miR-558, hsa-miR-1273h-5p, hsa-miR-6828-3p, hsa-miR-657, hsa-miR-4769-3p, hsa-miR-675-3p, hsa-miR-5588-3p, hsa-miR-496, hsa-miR-484, hsa-miR-1247-3p, hsa-miR-6752-3p, hsa-miR-4662a-3p, hsa-miR-185-5p, hsa-miR-525-5p, hsa-miR-4499, hsa-miR-410-5p, hsa-miR-138-5p, hsa-miR-466, hsa-miR-4527,
hsa-miR-125a-3p, hsa-miR-6868-3p, hsa-miR-4640-5p, hsa-miR-506-5p, hsa-miR-374a-5p, hsa-miR-105-5p, hsa-miR-4734, hsa-miR-93-5p, hsa-miR-96-3p, hsa-miR-4526, hsa-miR-6779-3p, hsa-miR-449c-5p, hsa-miR-150-5p, hsa-miR-6869-5p, hsa-miR-6779-5p, hsa-miR-378h, hsa-miR-302a-5p, hsa-miR-6751-3p, hsa-miR-4804-3p, hsa-miR-6893-3p, hsa-miR-1908-5p, hsa-miR-4418, hsa-miR-2277-3p, hsa-miR-4512, hsa-miR-4303,
hsa-miR-2355-5p, hsa-miR-4437, hsa-miR-557, hsa-miR-548ar-5p, hsa-miR-6780b-5p, hsa-miR-141-5p, hsa-miR-635, hsa-miR-3929, hsa-miR-4652-5p, hsa-miR-6840-3p, hsa-miR-5588-5p, hsa-miR-300, hsa-miR-3923, hsa-miR-4764-3p, hsa-miR-151a-3p, hsa-miR-5699-3p, hsa-miR-5582-5p, hsa-miR-498-5p, hsa-miR-619-3p, hsa-miR-548j-3p, hsa-miR-4262, hsa-miR-3689b-5p, hsa-miR-342-3p, hsa-miR-3202, hsa-miR-548as-5p,
hsa-miR-6859-3p, hsa-miR-4700-5p, hsa-miR-520e-3p, hsa-miR-301a-5p, hsa-miR-4711-3p, hsa-miR-3977, hsa-miR-3151-5p, hsa-miR-6866-3p, hsa-miR-4781-5p, hsa-miR-1268a, hsa-miR-4684-5p, hsa-miR-6802-3p, hsa-miR-3127-3p, hsa-miR-6895-3p, hsa-miR-3124-3p, hsa-miR-8061, hsa-miR-759, hsa-miR-5100, hsa-miR-6071, hsa-miR-204-3p, hsa-miR-4668-3p, hsa-miR-451a, hsa-miR-6503-3p, hsa-miR-324-5p, hsa-miR-6740-5p,
hsa-miR-612, hsa-miR-487b-5p, hsa-miR-181a-2-3p, hsa-miR-6769b-5p, hsa-miR-642a-5p, hsa-miR-637, hsa-miR-548c-5p, hsa-miR-3925-5p, hsa-miR-3666, hsa-miR-1283, hsa-miR-631, hsa-miR-8076, hsa-miR-6768-5p, hsa-miR-30d-3p, hsa-miR-1205, hsa-miR-4643, hsa-miR-1228-3p, hsa-miR-1914-5p, hsa-miR-6832-3p, hsa-miR-30a-3p, hsa-miR-6747-3p, hsa-miR-137-3p, hsa-miR-1248, hsa-miR-562, hsa-miR-431-5p,
hsa-miR-5692b, hsa-miR-6773-3p, hsa-miR-1182, hsa-miR-4284, hsa-miR-4433b-5p, hsa-miR-1295b-5p, hsa-miR-1285-3p, hsa-let-7g-5p, hsa-miR-6758-3p, hsa-miR-6849-3p, hsa-miR-4646-3p, hsa-miR-31-5p, hsa-miR-3664-5p, hsa-miR-548e-3p, hsa-miR-371b-5p, hsa-miR-6803-5p, hsa-miR-374c-5p, hsa-miR-4503, hsa-miR-3187-3p, hsa-miR-4440, hsa-miR-4496, hsa-miR-130a-5p, hsa-miR-6815-3p, hsa-miR-4770, hsa-miR-1299,
hsa-miR-181d-3p, hsa-miR-4511, hsa-miR-4719, hsa-miR-370-3p, hsa-miR-3196, hsa-miR-3671, hsa-miR-924, hsa-miR-8066, hsa-miR-6793-3p, hsa-miR-3689e, hsa-miR-4650-5p, hsa-miR-1207-5p, hsa-miR-301b-3p, hsa-miR-423-3p, hsa-miR-3920, hsa-miR-1289, hsa-miR-518d-5p, hsa-miR-758-3p, hsa-miR-3199, hsa-miR-181a-5p, hsa-miR-4732-3p, hsa-miR-2115-3p, hsa-miR-3191-3p, hsa-miR-130a-3p, hsa-miR-7106-5p,
hsa-miR-3120-3p, hsa-miR-548q, hsa-miR-103a-3p, hsa-miR-519d-3p, hsa-miR-4800-5p, hsa-miR-490-5p, hsa-miR-3156-5p, hsa-miR-5696, hsa-miR-541-3p, hsa-miR-769-5p, hsa-miR-31-3p, hsa-miR-30c-2-3p, hsa-miR-339-5p, hsa-miR-4260, hsa-miR-199b-5p, hsa-miR-100-3p, hsa-miR-3925-3p, hsa-miR-620, hsa-miR-4735-3p, hsa-miR-4494, hsa-miR-1200, hsa-miR-7154-5p, hsa-miR-4651, hsa-miR-25-3p, hsa-miR-4251,
hsa-miR-107, hsa-miR-191-5p, hsa-miR-5787, hsa-miR-3924, hsa-miR-548o-5p, hsa-miR-5190, hsa-miR-4507, hsa-miR-1181, hsa-miR-4471, hsa-miR-299-5p, hsa-miR-6847-5p, hsa-miR-4534, hsa-miR-4789-5p, hsa-miR-6864-5p, hsa-miR-3150a-3p, hsa-miR-378a-3p, hsa-miR-6732-5p, hsa-miR-3622b-5p, hsa-miR-6860, hsa-miR-6509-3p, hsa-miR-1234-3p, hsa-miR-4760-3p, hsa-miR-3148, hsa-miR-936, hsa-miR-6504-5p,
hsa-miR-92a-2-5p, hsa-miR-215-5p, hsa-miR-200c-3p, hsa-miR-320a-3p, hsa-miR-892c-5p, hsa-miR-4632-3p, hsa-miR-204-5p, hsa-miR-548an, hsa-miR-3911, hsa-miR-3129-3p, hsa-miR-4713-3p, hsa-miR-30e-3p, hsa-miR-520h, hsa-miR-3940-3p, hsa-miR-4638-3p, hsa-miR-6079, hsa-miR-4505, hsa-miR-4787-5p, hsa-miR-501-5p, hsa-miR-4259, hsa-miR-3178, hsa-miR-4530, hsa-miR-4692, hsa-miR-128-3p, hsa-miR-377-3p,
hsa-miR-221-5p, hsa-miR-548c-3p, hsa-miR-6759-5p, hsa-miR-548g-5p, hsa-miR-1179, hsa-miR-34c-3p, hsa-miR-4493, hsa-miR-4716-3p, hsa-miR-4650-3p, hsa-miR-532-5p, hsa-miR-1277-3p, hsa-miR-4296, hsa-miR-6755-3p, hsa-miR-6837-5p, hsa-miR-4288, hsa-miR-8057, hsa-miR-5695, hsa-miR-1226-3p, hsa-miR-4775, hsa-miR-5001-3p, hsa-miR-6732-3p, hsa-miR-6823-5p, hsa-miR-3156-3p, hsa-miR-1249-5p, hsa-miR-216a-3p,
hsa-miR-3668, hsa-miR-3157-3p, hsa-miR-6870-3p, hsa-miR-7847-3p, hsa-miR-5010-3p, hsa-miR-518f-3p, hsa-miR-6830-3p, hsa-miR-486-5p, hsa-miR-8072, hsa-miR-6077, hsa-miR-6811-3p, hsa-miR-873-5p, hsa-miR-338-3p, hsa-miR-362-5p, hsa-miR-6802-5p, hsa-miR-761, hsa-miR-301a-3p, hsa-miR-6507-5p, hsa-miR-4436b-5p, hsa-miR-7153-5p, hsa-miR-30e-5p, hsa-miR-5195-3p, hsa-miR-376b-5p, hsa-miR-1-5p, hsa-miR-4309,
hsa-miR-524-5p, hsa-miR-4470, hsa-miR-4776-3p, hsa-miR-550a-5p, hsa-miR-4327, hsa-miR-212-3p, hsa-miR-4662b, hsa-miR-6819-5p, hsa-miR-5585-5p, hsa-miR-5000-5p, hsa-miR-4446-5p, hsa-miR-7108-3p, hsa-miR-4455, hsa-miR-5700, hsa-miR-6756-5p, hsa-miR-30d-5p, hsa-miR-93-3p, hsa-miR-656-3p, hsa-miR-6857-5p, hsa-miR-548ao-5p, hsa-miR-5006-3p, hsa-miR-6890-3p, hsa-miR-3150b-3p, hsa-miR-3680-5p, hsa-miR-7974,
hsa-miR-6877-3p, hsa-miR-7162-3p, hsa-miR-23a-5p, hsa-miR-3146, hsa-miR-561-3p, hsa-miR-4747-5p, hsa-miR-5702, hsa-miR-6885-5p, hsa-miR-615-5p, hsa-miR-4720-3p, hsa-miR-4477a, hsa-miR-454-3p, hsa-miR-4447, hsa-miR-5092, hsa-miR-4641, hsa-miR-4686, hsa-miR-3133, hsa-miR-576-3p, hsa-miR-6874-3p, hsa-miR-362-3p, hsa-miR-148a-3p, hsa-miR-144-5p, hsa-miR-4795-5p, hsa-miR-139-3p, hsa-miR-3913-5p,
hsa-miR-1271-3p, hsa-miR-4666a-5p, hsa-miR-324-3p, hsa-miR-3188, hsa-miR-6886-3p, hsa-miR-3189-5p, hsa-miR-4318, hsa-miR-7110-5p, hsa-miR-499a-5p, hsa-miR-101-5p, hsa-miR-1306-5p, hsa-miR-5008-5p, hsa-miR-183-5p, hsa-miR-4464, hsa-miR-199a-5p, hsa-miR-493-5p, hsa-miR-6844, hsa-miR-4316, hsa-miR-660-5p, hsa-miR-495-3p, hsa-miR-8052, hsa-miR-4485-5p, hsa-miR-4330, hsa-miR-6804-3p, hsa-miR-19a-3p,
hsa-miR-4492, hsa-miR-384, hsa-miR-499b-3p, hsa-miR-3139, hsa-miR-5001-5p, hsa-miR-222-5p, hsa-miR-3606-3p, hsa-miR-3167, hsa-miR-1246, hsa-miR-6876-5p, hsa-miR-4287, hsa-miR-1279, hsa-miR-29c-3p, hsa-miR-6516-3p, hsa-miR-27b-3p, hsa-miR-6503-5p, hsa-miR-6085, hsa-miR-127-3p, hsa-miR-323a-3p, hsa-miR-3155a, hsa-miR-4425, hsa-miR-939-5p, hsa-miR-6730-5p, hsa-miR-1206, hsa-miR-34a-5p,
hsa-miR-6799-3p, hsa-miR-4678, hsa-miR-548al, hsa-miR-941, hsa-miR-3180-5p, hsa-miR-3190-5p, hsa-miR-3688-5p, hsa-miR-548ak, hsa-miR-545-5p, hsa-miR-526a-5p, hsa-miR-6847-3p, hsa-miR-1343-5p, hsa-miR-4467, hsa-miR-6848-3p, hsa-miR-125b-5p, hsa-miR-421, hsa-miR-99b-5p, hsa-miR-6724-5p, hsa-miR-6824-3p, hsa-miR-4452, hsa-miR-940, hsa-miR-4691-5p, hsa-miR-374b-3p, hsa-miR-6785-5p, hsa-miR-8068,
hsa-miR-425-5p, hsa-miR-371a-5p, hsa-miR-339-3p, hsa-miR-422a, hsa-miR-4509, hsa-miR-1183, hsa-miR-4731-3p, hsa-miR-30c-5p, hsa-miR-4264, hsa-miR-5704, hsa-miR-5089-5p, hsa-miR-1252-5p, hsa-miR-181b-5p, hsa-miR-296-5p, hsa-miR-548g-3p, hsa-miR-548ad-5p, hsa-miR-5690, hsa-miR-10a-5p, hsa-miR-539-5p, hsa-miR-645, hsa-miR-548ai, hsa-miR-542-5p, hsa-miR-548ae-5p, hsa-miR-1915-3p, hsa-miR-4671-5p,
hsa-miR-6815-5p, hsa-miR-4267, hsa-miR-3616-5p, hsa-miR-3915, hsa-miR-4266, hsa-miR-1247-5p, hsa-miR-1224-3p, hsa-miR-17-5p, hsa-miR-3646, hsa-miR-3187-5p, hsa-miR-320d, hsa-miR-3667-5p, hsa-miR-1270, hsa-miR-28-5p, hsa-miR-1469, hsa-miR-30b-5p, hsa-miR-6130, hsa-miR-7110-3p, hsa-miR-132-3p, hsa-miR-22-3p, hsa-miR-4738-3p, hsa-miR-770-5p, hsa-miR-6851-5p, hsa-miR-627-3p, hsa-miR-4328,
hsa-miR-6726-5p, hsa-miR-3613-5p, hsa-miR-1290, hsa-miR-4747-3p, hsa-miR-7151-3p, hsa-miR-652-3p, hsa-miR-4695-3p, hsa-miR-5579-3p, hsa-miR-373-5p, hsa-miR-4690-3p, hsa-miR-4784, hsa-miR-4445-3p, hsa-miR-29a-3p, hsa-let-7i-5p, hsa-miR-378d, hsa-miR-186-5p, hsa-miR-507, hsa-miR-6885-3p, hsa-miR-4520-3p, hsa-miR-651-5p, hsa-miR-141-3p, hsa-miR-519e-3p, hsa-miR-190b-5p, hsa-miR-520b-3p, hsa-miR-4430,
hsa-miR-6838-5p, hsa-miR-1324, hsa-miR-6867-5p, hsa-miR-6804-5p, hsa-miR-6508-3p, hsa-miR-5703, hsa-miR-1237-5p, hsa-miR-1227-3p, hsa-miR-3689f, hsa-miR-4524b-5p, hsa-miR-6514-5p, hsa-miR-363-3p, hsa-miR-4749-5p, hsa-miR-4713-5p, hsa-miR-149-3p, hsa-miR-4424, hsa-miR-363-5p, hsa-miR-106b-5p, hsa-miR-1185-2-3p, hsa-miR-6796-5p, hsa-miR-4658, hsa-miR-3140-3p, hsa-miR-1250-5p, hsa-miR-1255b-5p, hsa-miR-766-5p,
hsa-miR-6743-5p, hsa-miR-1287-3p, hsa-miR-5589-5p, hsa-miR-6083, hsa-miR-4285, hsa-miR-4524a-3p, hsa-let-7f-5p, hsa-miR-3606-5p, hsa-miR-7-2-3p, hsa-miR-5186, hsa-miR-8073, hsa-miR-593-5p, hsa-miR-1539, hsa-miR-4301, hsa-miR-638, hsa-miR-1305, hsa-miR-513a-3p, hsa-miR-3159, hsa-miR-4482-3p, hsa-miR-6827-5p, hsa-miR-302d-3p, hsa-miR-548h-5p, hsa-miR-3614-5p, hsa-miR-6813-5p, hsa-miR-491-5p,
hsa-miR-527, hsa-miR-889-3p, hsa-miR-3173-5p, hsa-miR-4693-3p, hsa-miR-3135b, hsa-miR-3973, hsa-miR-6081, hsa-miR-526b-3p, hsa-miR-5579-5p, hsa-miR-302e, hsa-miR-3064-5p, hsa-miR-5585-3p, hsa-miR-4423-3p, hsa-miR-378a-5p, hsa-miR-3619-5p, hsa-miR-3184-5p, hsa-miR-4252, hsa-miR-513c-5p, hsa-miR-4697-5p, hsa-miR-451b, hsa-miR-1245b-3p, hsa-miR-608, hsa-miR-551b-5p, hsa-miR-4790-3p, hsa-miR-3180-3p,
hsa-miR-676-5p, hsa-miR-6856-3p, hsa-miR-8054, hsa-miR-5682, hsa-miR-5196-5p, hsa-miR-1322, hsa-miR-511-5p, hsa-miR-548i, hsa-miR-4680-5p, hsa-miR-4707-3p, hsa-miR-5692a, hsa-miR-1294, hsa-miR-155-3p, hsa-miR-410-3p, hsa-miR-367-3p, hsa-miR-510-5p, hsa-miR-373-3p, hsa-miR-4635, hsa-miR-7108-5p, hsa-miR-5587-3p, hsa-miR-3674, hsa-miR-4742-5p, hsa-miR-4710, hsa-miR-6800-5p, hsa-miR-5003-5p,
hsa-miR-4743-3p, hsa-miR-670-5p, hsa-miR-6817-5p, hsa-miR-532-3p, hsa-miR-2116-3p, hsa-miR-6761-5p, hsa-miR-4749-3p, hsa-miR-520d-5p, hsa-miR-192-3p, hsa-miR-519e-5p, hsa-miR-6780a-5p, hsa-miR-3685, hsa-miR-346, hsa-miR-921, hsa-miR-1912-3p, hsa-miR-7704, hsa-miR-4714-3p, hsa-miR-4726-5p, hsa-miR-20a-3p, hsa-miR-4645-5p, hsa-miR-548aw, hsa-miR-4520-2-3p, hsa-miR-223-5p, hsa-miR-6886-5p, hsa-miR-2276-5p,
hsa-miR-605-5p, hsa-miR-26a-1-3p, hsa-miR-6769a-3p, hsa-miR-6879-3p, hsa-miR-4763-3p, hsa-miR-590-5p, hsa-miR-3620-5p, hsa-miR-6797-5p, hsa-miR-3158-5p, hsa-miR-492, hsa-miR-4324, hsa-miR-3130-3p, hsa-miR-152-3p, hsa-miR-127-5p, hsa-miR-18b-5p, hsa-miR-4657, hsa-miR-5094, hsa-miR-33b-3p, hsa-miR-583, hsa-miR-1229-3p, hsa-miR-6834-3p, hsa-miR-1-3p, hsa-miR-6072, hsa-miR-548m, hsa-miR-548l,
hsa-miR-143-3p, hsa-miR-6831-3p, hsa-miR-1298-5p, hsa-miR-654-3p, hsa-miR-3163, hsa-miR-8064, hsa-miR-4742-3p, hsa-miR-3074-3p, hsa-miR-649, hsa-miR-224-3p, hsa-miR-374b-5p, hsa-miR-3620-3p, hsa-miR-4774-5p, hsa-miR-376b-3p, hsa-miR-548v, hsa-miR-6735-3p, hsa-miR-1343-3p, hsa-miR-6074, hsa-miR-217-5p, hsa-miR-4310, hsa-miR-3117-3p, hsa-miR-7152-5p, hsa-miR-218-5p, hsa-miR-374a-3p, hsa-miR-4729,
hsa-miR-4513, hsa-miR-4326, hsa-miR-95-5p, hsa-miR-548d-3p, hsa-miR-4699-5p, hsa-miR-6835-5p, hsa-miR-6791-3p, hsa-miR-6752-5p, hsa-miR-3605-5p, hsa-miR-10a-3p, hsa-miR-6786-3p, hsa-miR-3677-5p, hsa-miR-6881-5p, hsa-miR-92b-3p, hsa-miR-6512-3p, hsa-miR-6069, hsa-miR-4699-3p, hsa-miR-4750-3p, hsa-miR-3667-3p, hsa-miR-450a-1-3p, hsa-miR-4289, hsa-miR-8060, hsa-miR-520c-5p, hsa-miR-655-3p, hsa-miR-1292-3p,
hsa-miR-510-3p, hsa-miR-3157-5p, hsa-miR-6782-3p, hsa-miR-154-5p, hsa-miR-4782-3p, hsa-miR-6854-5p, hsa-miR-4739, hsa-miR-6825-5p, hsa-miR-488-3p, hsa-miR-6501-5p, hsa-miR-552-3p, hsa-miR-6510-5p, hsa-miR-490-3p, hsa-miR-142-5p, hsa-miR-711, hsa-miR-548d-5p, hsa-miR-584-3p, hsa-miR-4515, hsa-miR-6777-5p, hsa-miR-196b-5p, hsa-miR-4498, hsa-miR-4714-5p, hsa-miR-3182, hsa-miR-1260b, hsa-miR-4656,
hsa-miR-544b, hsa-miR-519a-3p, hsa-miR-3940-5p, hsa-miR-34a-3p, hsa-miR-6515-3p, hsa-miR-7157-3p, hsa-miR-371b-3p, hsa-miR-147a, hsa-miR-8063, hsa-miR-4696, hsa-miR-5697, hsa-miR-548au-5p, hsa-miR-6727-3p, hsa-miR-218-2-3p, hsa-miR-3622a-3p, hsa-miR-342-5p, hsa-miR-3928-5p, hsa-miR-4472, hsa-miR-8080, hsa-miR-4756-3p, hsa-miR-3664-3p, hsa-miR-190a-3p, hsa-miR-550a-3-5p, hsa-miR-485-5p, hsa-miR-670-3p,
hsa-miR-4673, hsa-miR-138-2-3p, hsa-miR-506-3p, hsa-miR-6887-5p, hsa-miR-6884-5p, hsa-miR-3910, hsa-miR-3160-3p, hsa-miR-6760-3p, hsa-miR-126-5p, hsa-miR-32-3p, hsa-miR-486-3p, hsa-miR-4538, hsa-miR-592, hsa-miR-4799-3p, hsa-miR-5006-5p, hsa-miR-6842-5p, hsa-miR-4693-5p, hsa-miR-6794-3p, hsa-miR-4433a-3p, hsa-miR-361-5p, hsa-miR-569, hsa-miR-661, hsa-miR-6848-5p, hsa-miR-519c-3p, hsa-miR-7853-5p,
hsa-miR-3622a-5p, hsa-miR-3168, hsa-miR-101-3p, hsa-miR-548av-3p, hsa-miR-133b, hsa-miR-136-5p, hsa-miR-4745-3p, hsa-miR-1910-3p, hsa-miR-588, hsa-miR-1229-5p, hsa-miR-4666a-3p, hsa-miR-3121-3p, hsa-miR-5195-5p, hsa-miR-21-5p, hsa-miR-3689b-3p, hsa-miR-6810-5p, hsa-miR-3692-5p, hsa-miR-224-5p, hsa-miR-192-5p, hsa-miR-4746-3p, hsa-miR-133a-5p, hsa-miR-4685-3p, hsa-miR-561-5p, hsa-miR-548ag, hsa-miR-744-5p,
hsa-miR-7111-3p, hsa-miR-1915-5p, hsa-miR-425-3p, hsa-miR-581, hsa-miR-4709-5p, hsa-miR-219b-3p, hsa-miR-4313, hsa-miR-4529-3p, hsa-miR-3659, hsa-miR-7843-5p, hsa-miR-548b-3p, hsa-miR-153-3p, hsa-miR-8055, hsa-miR-552-5p, hsa-miR-6836-3p, hsa-miR-509-5p, hsa-miR-34b-5p, hsa-miR-4717-3p, hsa-miR-4501, hsa-miR-8485, hsa-miR-4306, hsa-miR-7-5p, hsa-miR-676-3p, hsa-miR-3166, hsa-miR-8087,
hsa-miR-219a-5p, hsa-miR-1323, hsa-miR-3143, hsa-miR-146b-5p, hsa-miR-4779, hsa-miR-383-3p, hsa-miR-5582-3p, hsa-miR-6715b-3p, hsa-miR-2053, hsa-miR-196a-3p, hsa-miR-6895-5p, hsa-miR-548ar-3p, hsa-miR-7160-3p, hsa-miR-654-5p, hsa-miR-378g, hsa-miR-487a-3p, hsa-miR-140-5p, hsa-miR-3123, hsa-miR-4668-5p, hsa-let-7g-3p, hsa-miR-1264, hsa-miR-3942-5p, hsa-miR-4783-5p, hsa-miR-106a-5p, hsa-miR-548ah-3p,
hsa-miR-7851-3p, hsa-miR-133a-3p, hsa-miR-6763-3p, hsa-miR-4728-5p, hsa-miR-4510, hsa-let-7a-5p, hsa-miR-4524a-5p, hsa-miR-5681a, hsa-miR-130b-5p, hsa-miR-4319, hsa-miR-378f, hsa-miR-1277-5p, hsa-miR-3153, hsa-miR-3612, hsa-miR-4457, hsa-miR-8086
